urogenital system development
Homo sapiens, miEAA, miRPathDB GO Biological process mature

microRNAs (48):
hsa-miR-145-5p, hsa-miR-23a-3p, hsa-miR-101-3p, hsa-miR-451a, hsa-miR-206, hsa-miR-203a-5p, hsa-miR-192-5p, hsa-miR-200a-3p, hsa-miR-200b-3p, hsa-miR-133b, hsa-miR-6826-5p, hsa-miR-199a-5p, hsa-miR-214-3p, hsa-miR-29a-3p, hsa-miR-34a-5p, hsa-miR-196b-5p, hsa-miR-199a-3p, hsa-miR-9-5p, hsa-miR-128-3p, hsa-miR-424-5p, hsa-miR-126-3p, hsa-miR-124-3p, hsa-miR-132-3p, hsa-miR-29c-3p, hsa-miR-34a-3p,
hsa-miR-215-5p, hsa-miR-22-3p, hsa-miR-34c-5p, hsa-miR-125b-5p, hsa-miR-200c-3p, hsa-miR-503-5p, hsa-miR-103a-3p, hsa-miR-29b-3p, hsa-miR-18a-5p, hsa-miR-152-3p, hsa-miR-15b-5p, hsa-miR-487b-3p, hsa-miR-6789-5p, hsa-miR-200a-5p, hsa-miR-125a-5p, hsa-miR-148a-3p, hsa-miR-27a-3p, hsa-miR-574-3p, hsa-miR-21-5p, hsa-miR-429, hsa-miR-212-3p, hsa-miR-205-5p, hsa-miR-140-5p
